# HAUS5

Organism: Homo sapiens
Source: miEAA, miRTarBase mature

microRNAs (38):
hsa-miR-1271-3p, hsa-miR-1288-5p, hsa-miR-1910-3p, hsa-miR-214-5p, hsa-miR-221-5p, hsa-miR-3160-5p, hsa-miR-3176, hsa-miR-3190-5p, hsa-miR-323a-5p, hsa-miR-3614-5p, hsa-miR-3922-3p, hsa-miR-4433a-3p, hsa-miR-4514, hsa-miR-4659a-3p, hsa-miR-4659b-3p, hsa-miR-4692, hsa-miR-4768-3p, hsa-miR-4786-5p, hsa-miR-506-5p, hsa-miR-541-3p, hsa-miR-550a-3-5p, hsa-miR-550a-5p, hsa-miR-622, hsa-miR-6500-3p, hsa-miR-6511a-5p,
hsa-miR-6514-3p, hsa-miR-654-5p, hsa-miR-6741-5p, hsa-miR-6748-5p, hsa-miR-6769a-5p, hsa-miR-6769b-5p, hsa-miR-6811-3p, hsa-miR-6875-3p, hsa-miR-7977, hsa-miR-8073, hsa-miR-876-3p, hsa-miR-892c-5p, hsa-miR-92a-2-5p
